Compounds and their targets, DrugCentral
Organism: Escherichia coli (strain K12)

fluorouracil: Uracil phosphoribosyltransferase (upp; pKi 4.89; enzyme)
fosfomycin: UDP-N-acetylglucosamine 1-carboxyvinyltransferase (murA; inhibitor; mechanism of action; pIC50 7; enzyme)
framycetin: 30S ribosomal protein S12 (rpsL; cytosolic other)
framycetin: Phenylalanine--tRNA ligase alpha subunit (pheS; enzyme)
framycetin: Phenylalanine--tRNA ligase beta subunit (pheT; enzyme)
gatifloxacin: DNA gyrase (gyrA|gyrB; pIC50 6.3; enzyme)
gossypol: Beta-lactamase (ampC; pIC50 4.34; enzyme)
hexachlorophene: D-lactate dehydrogenase (dld; enzyme)
hexachlorophene: Enoyl-[acyl-carrier-protein] reductase [NADH] FabI (fabI; inhibitor; mechanism of action; enzyme)
imipenem: Bacterial penicillin-binding protein (mrcA|mrcB|dacC|mrdA|ftsI|dacA|dacB; inhibitor; mechanism of action; enzyme)
kanamycin: 3-oxoacyl-[acyl-carrier-protein] synthase 3 (fabH; pIC50 5.17; unclassified)
latamoxef: Penicillin-binding protein 1A (mrcA; inhibitor; mechanism of action; pIC50 6.716; enzyme)
latamoxef: Penicillin-binding protein 1B (mrcB; inhibitor; mechanism of action; pIC50 4.637; enzyme)
latamoxef: Peptidoglycan synthase FtsI (ftsI; inhibitor; mechanism of action; pIC50 5.938; enzyme)
lomefloxacin: DNA gyrase (gyrA|gyrB; inhibitor; mechanism of action; enzyme)
loracarbef: Bacterial penicillin-binding protein (mrcA|mrcB|dacC|mrdA|ftsI|dacA|dacB; inhibitor; mechanism of action; enzyme)
mafenide: Dihydropteroate synthase (folP; inhibitor; mechanism of action; enzyme)
mecillinam: Penicillin-binding protein 2 (mrdA; inhibitor; mechanism of action; pIC50 7.035; enzyme)
mepacrine: Bacterial DNA-directed RNA polymerase (rpoA|rpoZ|rpoC|rpoB; pIC50 4.7; enzyme)
meropenem: D-alanyl-D-alanine carboxypeptidase DacB (dacB; inhibitor; mechanism of action; enzyme)
meticillin: NH(3)-dependent NAD(+) synthetase (nadE; pIC50 5.5; enzyme)
mezlocillin: Bacterial penicillin-binding protein (mrcA|mrcB|dacC|mrdA|ftsI|dacA|dacB; inhibitor; mechanism of action; enzyme)
miconazole: Beta-lactamase (ampC; pIC50 4.4; enzyme)
minodronic acid: Farnesyl diphosphate synthase (ispA; pIC50 5.96; enzyme)
moxifloxacin: DNA gyrase (gyrA|gyrB; inhibitor; mechanism of action; pIC50 6.52; enzyme)
moxifloxacin: Topoisomerase IV (parC|parE; inhibitor; mechanism of action; enzyme)
mupirocin: Isoleucine--tRNA ligase (ileS; pKi 8.6; enzyme)
nalidixic acid: DNA gyrase (gyrA|gyrB; inhibitor; mechanism of action; enzyme)
nicardipine: Beta-lactamase (ampC; pIC50 4.7; enzyme)
norfloxacin: DNA gyrase subunit A (gyrA; inhibitor; mechanism of action; pIC50 6.05; enzyme)
norfloxacin: DNA topoisomerase 4 subunit A (parC; inhibitor; mechanism of action; pIC50 5.29; enzyme)
norfloxacin: Multidrug resistance protein mdtK (mdtK; pKd 4.01; unclassified)
novobiocin: DNA gyrase (gyrA|gyrB; pIC50 7; enzyme)
novobiocin: DNA gyrase subunit B (gyrB; pIC50 6.81; enzyme)
ofloxacin: DNA gyrase subunit A (gyrA; inhibitor; mechanism of action; pIC50 5.28; enzyme)
oxytetracycline: 30S ribosomal protein S4 (rpsD; ribosomal protein)
oxytetracycline: 30S ribosomal protein S9 (rpsI; ribosomal protein)
pefloxacin: DNA gyrase subunit A (gyrA; pIC50 6.785; enzyme)
pefloxacin: DNA gyrase subunit B (gyrB; pIC50 6.785; enzyme)
pemetrexed: Thymidylate synthase (thyA; pIC50 4.82; enzyme)
